microRNA set: L-cystine transport (GO:0015811)
Species: Mus musculus
Database: miEAA, GO Annotations indirect mature

microRNAs (31):
mmu-miR-124-3p mmu-miR-1264-3p mmu-miR-181a-5p mmu-miR-1903 mmu-miR-297b-3p mmu-miR-301b-3p mmu-miR-30e-5p mmu-miR-329-3p mmu-miR-340-5p mmu-miR-342-3p mmu-miR-344d-3p mmu-miR-344e-3p mmu-miR-362-3p mmu-miR-377-3p mmu-miR-410-3p mmu-miR-425-5p mmu-miR-466a-3p mmu-miR-466d-3p mmu-miR-466e-3p mmu-miR-466f-3p mmu-miR-466i-3p mmu-miR-466l-3p mmu-miR-466n-3p mmu-miR-466q mmu-miR-467f
mmu-miR-467g mmu-miR-511-3p mmu-miR-669c-3p mmu-miR-669m-3p mmu-miR-692 mmu-miR-760-5p
